branched-chain amino acid transport
Caenorhabditis elegans, Gene Ontology annotations

The directed movement of branched-chain amino acids into, out of or within a cell, or between cells, by means of some agent such as a transporter or pore. Branched-chain amino acids are amino acids with a branched carbon skeleton without rings.

Identifier: GO:0015803
Synonyms: branched-chain aliphatic amino acid transport; branched-chain amino-acid anion transport
Parent terms: is a carboxylic acid transport; is a nitrogen compound transport
Aspect: biological process
Evidence codes: IBA biological aspect of ancestor

Genes annotated directly (2):
- F13G3.7 (SLC (SoLute Carrier) homolog): involved in, IBA
- Y43C5B.3 (SLC (SoLute Carrier) homolog): involved in, IBA
